# ADP-D-ribose binding

Organism: Mus musculus
Source: Gene Ontology annotations
Aspect: molecular function
Evidence codes: IDA direct assay; IEA electronic annotation; ISO sequence orthology

Binding to ADP-D-ribose, an ADP-aldose having ribose as the aldose fragment.

Genes annotated directly (2):
- Parp9 (poly (ADP-ribose) polymerase family, member 9): enables, IEA; ISO
- Macroh2a1 (macroH2A.1 histone): enables, IDA PMID:28991266; ISO

Further genes annotated to more specific terms (1):
- Trpm2 (transient receptor potential cation channel, subfamily M, member 2)

Identifier: GO:0072570
Parent terms: is a anion binding; is a carbohydrate derivative binding; is a nucleoside phosphate binding; is a heterocyclic compound binding
Child terms with annotated genes: mono-ADP-D-ribose binding (1)
